# stress induced lethality increased

Organism: Caenorhabditis elegans
Source: WormBase phenotype annotations

Animal populations exhibit a further decrease in survival when exposed to stress stimuli compared to the lethality rate observed in control animals.

Genes whose perturbation gives this phenotype (13):
- acox-1.1 (Acyl-coenzyme A oxidase acox-1.1): (RNAi) WBPaper00061476
- C25G6.3 (AMP-dependent synthetase/ligase domain-containing protein): (RNAi) WBPaper00061476
- cat-4 (GTP cyclohydrolase 1): (RNAi) WBPaper00061476
- cnx-1 (Calnexin): (allele) WBPaper00026928
- daf-22 (Non-specific lipid-transfer protein-like 2): (RNAi) WBPaper00061476
- dcr-1 (Death-promoting deoxyribonuclease): (allele) WBPaper00041520
- gsk-3 (Glycogen synthase kinase-3): (RNAi) WBPaper00061476
- pak-2 (Serine/threonine-protein kinase pak-2): (RNAi) WBPaper00061476
- pig-1 (Maternal embryonic leucine zipper kinase): (RNAi) WBPaper00061476
- sin-3 (Paired amphipathic helix protein sin-3): (allele) WBPaper00055902
- sir-2.4 (NAD-dependent protein deacetylase sir-2.4): (allele) WBPaper00041610
- snx-3 (Sorting nexin-3): (allele) WBPaper00053421
- yap-1 (Yes-associated protein homolog 1): (allele) WBPaper00041976

Further genes annotated to more specific terms (55):
vps-4 jud-1 bus-24 ept-1 pbs-3 rpn-8 his-65 tdp-1 srbc-23 ctsa-1.2 gei-4 rpn-7 col-88 his-57 acs-1 bli-5 cdc-48.2 edg-1 glf-1 str-176 irld-55 pas-7 srbc-21 F52C6.3 jud-2
vha-15 snrp-200 F59C12.3 his-33 rpn-3 pas-6 R12E2.17 vha-3 vha-13 mdt-6 nhr-67 fbn-1 jud-3 hgrs-1 ulp-2 gfi-2 cua-1 vha-4 pbs-7 Y61A9LA.1 his-47 Y57E12AL.6 his-61 T14B4.19 his-30
spe-5 vha-8 F59C12.t2 unc-32 pals-17

Identifier: WBPhenotype:0000141
Parent terms: is a stress induced lethality variant
Child terms with annotated genes: reduced viability after freezing (4); organism hypertonic lethality increased (52)
